t30-blood-rna_female_1w
Rattus norvegicus (genes given as human orthologs), Harmonizome dataset MoTrPAC Rat Endurance Exercise Training

rat tissue sample identified by [tissue]_[sex]_[age in weeks] (Molecular Transducers of Physical Activity Consortium)

Set type: tissue sample
Association: gene-tissue sample association by differential expression of gene across tissue samples
Measurement: gene expression by RNA-seq

High expression (2):
PGF, SPTBN2

Low expression (20):
HPN, PCYT1B, CTNNA2, ITIH1, MB, HES7, TMT1B, TMPRSS6, TSPAN7, ETNK2, CPS1, HAMP, BAAT, GSTA5, ST7, ITIH2, ACSM5, RARRES2, CFI, GP5
